# MAP3K12 human kinase ARCHS4 coexpression

Organism: Homo sapiens
Source: Enrichr library ARCHS4 Kinases Coexp
Set type: genes whose expression correlates most with the named gene across public RNA-seq samples
Resource: http://amp.pharm.mssm.edu/archs4

Genes (299):
AAK1 ABCA2 ABR ACAP3 ACP4 ADAM11 ADAMTS4 ADAMTSL3 ADARB2 ADCY1 ADGRB2 ADGRL1 AGAP2 AGO3 AK5 ANKLE2 AP1M1 APBB1 APLP1 ARHGDIG ARHGEF25 ARHGEF4 ARNT2 ASB3 ATN1
ATP1A3 ATP2B2 ATP2B3 ATXN3 B3GAT1 B4GALNT4 BLOC1S6 BRSK1 BRSK2 BSN C14orf132 C15orf40 C2CD3 C4orf36 C5AR2 CA11 CA5A CABP1 CACNA1A CACNB3 CACNG8 CADM3 CADM4 CAMK2B CAMKK2
CASKIN1 CDKL5 CELF3 CEND1 CERCAM CFLAR CHRNB2 CLIP3 CLN5 CLSTN1 CLSTN3 CNKSR3 CNTNAP1 CPLX1 CPLX2 CRTC1 CSPG4P12 CTIF CYSLTR1 DIRAS1 DIRAS2 DISP2 DKK3 DLG4 DLGAP1
DMWD DNM1 ELAVL3 ENO2 EPN1 FAIM2 FAM131A FAM131B FAM168A FAM221A FAM241A FBXL18 FBXO44 FRRS1L FTO GABBR1 GABRD GAS7 GDI1 GGCX GNAO1 GNRH1 GPR162 GPR179 GPR37L1
GRIN1 GRIN2C GRM4 HCN2 HECTD4 HERC2P5 HERC2P8 HINFP HLA-DQA1 HPCAL4 HSPA12A INSYN1 INTS3 IQSEC3 IRGQ JPH4 KCNA2 KCNB1 KCNC3 KCNJ9 KCNK6 KCNN1 KCNQ2 KCNT1 KIAA0513
KIAA1328 KIAA1614 KIF1A KIF3C KIF5A KIFC2 KLC1 KLC2 KPNA5 LGI3 LINC02210 LTBP3 LYNX1 MAP1A MAPK8IP1 MAPK8IP2 MAPK8IP3 MAPKAPK5 MAPKBP1 MAPT MAST1 MCF2L MCF2L2 MDGA1 MECP2
MEGF8 METTL21A MICAL3 MORC4 MPV17L MTCL2 MTO1 NCAM1 NCDN NCS1 NDRG4 NEDD4 NFASC NISCH NPIPA1 NPTXR NRXN2 NSUN5P1 NXPH3 NYAP1 OPA3 ORAI2 ORC4 ORC6 OTUD7B
PACSIN1 PCSK7 PDZD4 PEAK1 PEX26 PHLDB1 PHYHIP PHYKPL PI4KA PIP5K1C PKD1 PLEKHG5 PLEKHM1P1 PLXNA3 POLR2J3 PPFIA4 PPP1R37 PPP2R2C PRRC2B PRRT2 PSD RAB26 RAB3A RAB6B RASEF
RASGRF1 RBFOX1 RBFOX3 REEP2 RILPL1 RIMS3 RP1-281H8.3 RP11-288E14.2 RP11-480G7.2 RP5-1187M17.10 RPH3A RPP14 RPS6KA5 RUNDC3A SARM1 SCAMP5 SCAND2P SCN2B SEPTIN3 SFXN2 SGSM2 SHANK1 SIN3B SLC12A5 SLC17A7
SLC22A17 SLC27A1 SLC35E3 SLC6A17 SLC6A7 SLC8A2 SLC9A4 SMARCC2 SNAP91 SNCB SNPH SNX32 SPACA6 SPIRE2 SPOCK1 SPRYD4 SPTAN1 SPTBN4 SRCIN1 ST3GAL2 STARD9 STMN3 STX1B STXBP1 SULT4A1
SV2A SV2B SVOP SYN1 SYN2 SYNGAP1 SYNGR1 SYP SYT1 SYT11 TBC1D8B TEX2 THRA TLCD2 TMEM130 TMEM151B TMEM192 TMEM212 TMEM59L TNPO2 TOM1L2 TPPP TRIM52 TSC2 TSLIG3C
TTBK1 TTC7B TUBB4A TYRO3 UBAP1L UNC13A UNC5A UNC80 VAMP2 VSNL1 WASH5P WDPCP WTIP XKR9 ZBTB8B ZDHHC24 ZNF26 ZNF264 ZNF383 ZNF445 ZNF493 ZNF506 ZNF562 ZNF891
